# TIGD3 (tigger transposable element derived 3)

Organism: Homo sapiens
Source: ChEA3 tissue library, cervix
Content: genes co-expressed with the factor in samples of this tissue

Co-expressed genes (300):
RPL23AP15, RP11-582E3.4, CLIC4P1, AC096649.1, RP11-254B13.4, RPL21P67, RPL7AP73, CTB-47B11.1, AF165138.7, RP11-346D6.4, RPL34P1, RIPK3, RP3-423B22.5, GOLGA8S, KLF3P1, RP11-486A14.1, KRTAP9-6, TBX5, C1orf210, FTH1P12, P2RX3, FCRLA, HSP90AA4P, RPL7P44, RPL17P50,
UGT2B15, G6PC2, AC008074.1, AC107983.4, GS1-124K5.12, LRTM2, RPL12P8, RPL3P11, RPSAP1, SERPINI2, RPL36AP45, RP11-546B8.5, AP001258.5, TXNP7, RP11-262M14.2, RP11-699A7.1, PPP1R12BP1, AC002486.2, CTD-2347I17.1, AK4P6, TRAV12-3, AC090286.2, OR6K4P, AC073464.11, RP11-560I19.2,
HSPE1P18, CCL3L1, CYCSP20, RGPD4, TRIM60, RP11-319C21.1, RP11-883G10.1, RP11-8P13.1, SDHCP4, CR1L, ST13P19, TWF1P1, RPS18P1, LRRC37A14P, AC097523.1, RPL3P13, RPL31P7, RP11-759L5.2, RP4-799P18.5, CLPS, RP11-367G18.2, HSPD1P2, HNRNPA1P21, HTR3E, ERICH6B,
GTF3AP2, RP11-477G18.1, CD80, ST13P11, HESX1, GKN2, RP11-555K12.1, RPL23AP86, DEFB1, SLC51B, SPATA9, HNRNPA3P10, FAM204BP, UBA52P8, CACYBPP2, RPS23P2, YES1P1, RP11-179A10.2, RP11-100N21.1, MYCT1, WFDC8, KLKB1, RP3-393E18.1, C19orf84, RSAD2,
KBTBD8, CTD-2036J7.1, FCER2, RPSAP9, AC018738.2, MYL12BP2, RPS8P3, RP11-445N18.3, RPL23AP93, RP11-763B22.11, RPS27P14, RGS22, RP13-235E23.1, RP11-14K2.1, RPL10P14, RP11-58K22.2, NIPA2P4, RPS15AP3, TRGV6, UBBP3, RPL17P49, LRRC74A, SCN4B, MYL6P3, FABP5P1,
RP11-81H14.3, SYT6, AC004938.5, RPL5P25, GS1-309P15.4, AC138645.1, STAP1, ITPRID1, C8orf89, APOOP5, AC073465.3, NBPF17P, KRT8P44, HMGB1P37, RP3-369A17.6, MOGAT1, PDCL2, CBX1P1, CD72, RP11-170M17.2, EEF1A1P31, LAMTOR3P2, NDUFA5P2, UBE2D3P2, RP11-364B6.2,
RPL31P12, PPIAP16, SNRPGP15, CYP19A1, RPS27P29, YBX1P10, CCT8P1, RP1-217P22.2, RPL3P5, AC092155.1, PTPRCAP, BSND, AC002075.4, DNAH10OS, PPIAP23, RPL17P20, RPL35P9, PPIAP32, HNRNPKP4, MUCL1, CXCR3, NPM1P48, RTBDN, IGLC7, CTD-2186M15.1,
SNX31, HSPA8P18, RP11-73B8.1, BTNL9, TRGV5, FGF9, RP11-30K9.1, RP11-188I24.1, UGT1A7, RPL7P23, RPS12P18, RPL5P17, RPL30P12, MAP1LC3C, EFHC2, CCL8, CLDN14, AC009414.1, RPL5P22, RPL7P18, HCN1, R3HDM2P2, DNAJB4, ARL6IP1P1, PPP1R36,
KCNN1, RPL23AP59, KLRF1, AC025750.7, RP11-368M16.3, CTD-2090I13.3, TYR, ZSCAN12P1, PTMAP8, CASP5, NT5C3A, CH17-8C20.5, FMO3, AC079922.2, RP11-366M4.2, TXNP4, RPL21P110, RPS27P23, TNFSF11, AC009487.6, SDSL, NCF1B, ETV7, RPS3AP29, SPESP1,
RPL7P7, AC091654.7, RPL21P50, RP3-477M7.5, EIF4A1P13, ZFAND2A, USP26, RP11-91P24.1, RPL23AP38, CCR7, ENO1P1, RP11-466F5.3, RP1-99E18.2, CTD-2184D3.1, ATP5MGL, SLC22A1, TXNP3, PABPC3, TNRC18P1, RP11-294O2.1, CRYBA1, CPA6, APOBEC3B, RPL21P104, RP11-500M8.6,
CCL7, RP11-548K23.11, SKP1P1, ASCL2, SYCP1, ACRV1, RPL21P42, RPS15AP16, ZNF771, RP11-274E7.2, TRIM21, CTD-2192J16.15, ANKRD20A4P, HMSD, RP11-123M21.2, DNAJC19P9, SNHG28, PCDHB14, NDUFAF1, RP13-582O9.6, TRAPPC6A, ACOD1, CLECL1, RP11-456P18.2, RPL34P23,
RP11-407P2.1, AC006461.2, CXCL10, SERPINE3, SHC1P2, RP11-383F6.1, RP3-455J7.3, TNF, NPM1P50, ALAS1, RPL18AP3, HSPA6, RPL23AP3, RP11-221H10.2, RP11-543P15.1, ATP5F1EP2, RPL24P4, PLA2G2C, RP11-134F2.7, HSP90AB3P, SNX10, XCR1, SLAMF7, RAB39A, RPL7P52
